Organism: Mus musculus
Source: miEAA, GO Annotations indirect mature

microRNAs (22):
mmu-let-7b-5p, mmu-miR-106a-5p, mmu-miR-124-3p, mmu-miR-135a-5p, mmu-miR-136-5p, mmu-miR-15a-5p, mmu-miR-16-5p, mmu-miR-17-5p, mmu-miR-19b-3p, mmu-miR-200b-3p, mmu-miR-207, mmu-miR-20a-5p, mmu-miR-26a-5p, mmu-miR-297a-5p, mmu-miR-30e-5p, mmu-miR-340-5p, mmu-miR-342-3p, mmu-miR-343, mmu-miR-3473c, mmu-miR-377-3p, mmu-miR-541-5p, mmu-miR-7b-5p

microRNA set: microglia development (GO:0014005)
